Organism: Rattus norvegicus
Source: Rat Genome Database disease ontology annotations
Evidence codes: IEP expression pattern; ISO sequence orthology

Genes annotated directly (4):
- Hdc (histidine decarboxylase): ISO PMID:14556983
- Lcn2 (lipocalin 2): exacerbates, ISO PMID:23317919
- Mmp14 (matrix metallopeptidase 14): IEP PMID:12526080
- Mmp2 (matrix metallopeptidase 2): ISO PMID:12526080

Further genes annotated to more specific terms (6):
Cd274, Ido1, Ido2, Nos2, Pdcd1, Pik3cd

Disease: Chlamydophila Infections
Infections with bacteria of the genus CHLAMYDOPHILA.
Identifier: DOID:9008527
Synonyms: Chlamydophila Infection; Chlamydophila infectious disease
Parent terms: is a Chlamydiaceae Infections
Child terms with annotated genes: Chlamydia pneumonia (6)
